BIOCARTA_NDKDYNAMIN_PATHWAY
Homo sapiens, MSigDB C2, Enrichment Map gene sets

Genes (9):
AP2A1, AP2M1, CALM1, EPN1, NME2, PICALM, PPP3CA, PPP3CC, SYNJ1
